# NR1H3-23393188-ATHEROSCLEROTIC-FOAM-HUMAN

Organism: Homo sapiens
Source: Harmonizome dataset ChEA Transcription Factor Binding Site Profiles
Set type: transcription factor binding site profile
Association: gene-transcription factor binding site profile associations from low-throughput or high-throughput transcription factor functional studies
Measurement: association by data aggregation

Genes (597):
DDX46 SWAP70 SCAP SMPDL3A LEMD2 CLPTM1L MT1M CCDC106 ZDHHC16 LYSMD2 LY86 PLCD1 GBP1 SMG5 OLIG1 THOC5 TGM2 ACTR3 PLS1 DENND3 SNX2 CRYZ UBE2M WDR77 PIM1
SLC12A9 SLAMF8 ACTB FN3KRP NTPCR JAG1 LONRF1 HCLS1 DHRS3 SIRT7 SLC43A3 NCOA5 PIGS RUSC1 MYLIP NRAS TBC1D8 PTTG1 DUSP1 BCL2L1 IRAK2 CALR DUSP23 RAC3 MRPL12
ACKR3 TIGD5 SLCO2B1 PANK4 TGFBI ME1 TOMM40 BRD3 C1orf54 POFUT2 CNPY3 HERC1 ODC1 CCL3 GLO1 IGFBP6 ICAM2 TNFRSF14 PIAS4 MMP7 DUSP14 RFX2 EEF1AKMT1 DTNA PTK7
ALOX5AP QARS PYCR2 TKT TUBA1A ADGRE2 OSGEP ARID5B PLA2G7 MYD88 LYL1 MRPL20 AP1B1 BNIP3 L2HGDH STARD10 SPP1 OPTN CTPS1 LIME1 ZNF653 TIPARP TRIB3 STK4 MCU
FCRLA ITPR3 SREBF1 KLHDC8B SRF PEX19 TNFAIP3 PPP1R27 MILR1 BMP2 ECM1 MYBPC3 HIBCH TOMM34 COL7A1 TNFRSF21 NDFIP2 ELOVL5 POU4F1 CRELD2 ZNF148 DUSP7 CDRT4 ST3GAL4 UBAP2L
GLDN OLFML2B TMED4 HLA-DMA GNA15 IRS2 DUSP28 UBP1 SPRYD3 DYNLT1 NENF OXLD1 MELK RAB31 ATP8B4 PODXL2 TUBA1B DENND2D XAB2 PNPLA7 GUSB PTPN1 EMILIN2 SLC46A3 CHSY1
SOX13 TMED5 SYTL3 SORT1 STING1 GLIPR1 COL9A2 APOC1 MCM2 SLC35F2 GPAT3 SGSM2 FANCE UCN2 CBX4 DNAH1 KATNB1 PRMT6 TOP2A PDIA3P1 ARPC4 WASHC3 CTSG MAP3K1 RILPL1
YARS1 TEX2 KCNJ5-AS1 TMEM158 VDAC3 FBXO31 PCNX1 DOCK2 FIG4 SC5D CRBN HNMT IL7R MLPH SMPD2 TFCP2 PCNX3 PPM1H H1-10 GRB2 IRF2BPL TPST2 CBS HAMP TSPAN17
ABHD10 PGD TMC6 PLAUR NUP210 HK3 MRPL36 TIPE3 MCM3 RGS16 PXK LRRC25 GLMP HELZ2 EBI3 PAK1IP1 CCL3L3 CEMIP HELZ OLIG2 CCL3L1 ACOX2 PLD1 SLCO4A1 TTC5
CCL20 IRF2BP1 RHOG ABCG1 NINJ2 PDXK CD82 MRPS25 MT1F ZCCHC14 KCNMB1 DBI PSMC4 SLC38A2 RAP1GAP HYI OGG1 RNASE4 PGM2 CORO7 SPTY2D1 FES SLC1A5 SLC7A10 SESN1
HLA-DMB SLC29A3 FAM81A EPN1 GATAD1 SGCG XRCC5 EBPL RILPL2 MOSPD3 WDR82 EPSTI1 ABCC10 MXD4 CAPZA2 ERH GDF15 S100A8 GCA ZNF618 GOLPH3L CLSTN2 RWDD2A PHGDH CDC42EP4
SLC6A6 STK32C ACSL3 PPIL1 RIN2 NEURL2 USP3 ANKRD39 ARHGAP15 CAPNS1 CANX EEF2K IRF8 GTPBP2 SCD GFPT1 TIE1 S100A4 UBALD1 COL6A3 CITED2 PFKFB4 ADORA3 COA6 NHSL3
CD300A CHST13 SAFB MCM6 XXYLT1 MRPS33 MRPL2 MT1G RIPK2 BASP1 POPDC3 COL4A1 UST DNAJB11 TENT4B ZMAT3 FKBP5 ATP6V1A FGD5 SORL1 PHLDA1 ALDOC FGD3 CDC42SE1 SLC49A3
ALDH18A1 WDR27 EXOSC2 NCF4 CALM3 PCED1B MICAL1 MPC1 VARS2 SSBP3 ABCA1 MYO5A NDUFS8 CD93 RXRB STT3A CACNB3 ARV1 SLC25A10 PACSIN1 TMEM63A CPD MOV10 LAIR1 VAT1
ZBTB21 TXNRD1 AURKAIP1 LDHA HENMT1 CMTM6 CDK5RAP2 STAG3L4 CAMK1 LY6E RGCC PIK3CD MCEMP1 STRA13 EEF1A2 NDE1 FXYD5 PLTP CLIC6 SLC45A4 FAM89A RAB32 SLC4A7 MNT TM9SF3
CDR2L NUP37 SERTAD2 SPIDR UBE2J1 TLNRD1 CUEDC1 CTSK PHACTR2 CITED4 JUN TMEM181 RFNG CLDN23 PBX4 RGS19 MAPK6 HEBP2 LONP1 DNAJB9 RSPH3 SLC2A3 TMEM37 TMEM87B ARHGEF3
WDSUB1 ZFAND2A C1QC FAM217B NOTCH1 SERPINB8 DYNLT5 KYNU ZNF787 FUOM C6orf89 AGPAT5 PARP1 GDPD5 PEA15 IL1RN MCM4 ARHGAP4 RASL10A NDUFB6 RNF19B IER3 TMEM144 VAV3 PFKFB3
UPP1 CSNK2A2 EXOSC8 FBP1 ACACA DEF6 SGIP1 TNFRSF12A PTEN ANGEL1 KCTD3 TK1 ABCD1 ANPEP PDCD4 MBP VLDLR UNC93B1 TBC1D13 OCIAD2 MGRN1 AGT PWP1 TSPAN10 WSB1
SLC2A4RG SPINT2 NPL SEC61G IFI30 TUBB4B GMEB2 ACP3 CXXC5 PNOC YBX1 FAM20C AVPI1 KIFC1 ATP5MC3 CD300LF RARA TUBB RAI14 FGL2 ECHDC2 THBD CRIPAK MLLT11 MT2A
HSPBAP1 LAIR2 ACP5 MRPS6 SERPINE2 OSTF1 MAD2L2 PECR WDR45B PJA2 TNPO3 UBQLN4 IQSEC1 ABCD3 LPIN1 BMP2K COX14 TFDP1 CKS2 ACSL1 PAQR7 OGFRL1 SEC62 SMARCE1 NR1H3
FASN DLL1 BARD1 TMEM123 ZNF579 IGF2BP2 PTGR3 HM13 PTK2 ABCA4 ARRB1 SSH2 GBP2 ACP2 MIDN COX19 SASH1 BACC1 PDGFRB TMEM243 CLIP4 MT1X OXCT2 IFI6 MT1A
CDH23 DUSP2 PNPLA6 NFIX MAPK13 RAB3IP FLVCR2 CST7 FAM174C RHBDF1 TUBA1C GNG7 PHF1 TMEM135 PSME3 TMEM237 ATIC FKBP11 CD151 SLC9D1 C1QB TENT5A S100A9 COL4A2 EPRS1
GATM IGFBP2 IGFBP4 AHI1 SLC22A5 PACSIN3 TSPAN33 MERTK ZNF503 SLC6A12 ZFAND3 NHSL1-AS1 BCL3 AFAP1L1 SIPA1L2 CEBPG CCL5 CNDP2 MAP1LC3B PRKCA SULT1C2 CD79B MAFB JAM2 SUSD3
EEPD1 ACADVL UTP6 SCRN1 PTPRF DAD1 NRIP1 FBXO6 TLE3 PAFAH2 CD74 SHOC2 SLC2A1 AP3M2 CBLB SDAD1 CDCA7L SELENON GPER1 D2HGDH ENTPD1 PCGF2

Study: PMID:23393188
